sterol binding
Caenorhabditis elegans, Gene Ontology annotations

Binding to a sterol, a steroid containing a hydroxy group in the 3 position, closely related to cholestan-3-ol.

Identifier: GO:0032934
Parent terms: is a steroid binding
Child terms with annotated genes: cholesterol binding (8)
Aspect: molecular function
Evidence codes: IBA biological aspect of ancestor; IEA electronic annotation

Genes annotated directly (2):
- heh-1 (Putative protein heh-1): enables, IEA; IBA
- scp-1 (Sterol regulatory element-binding protein cleavage-activating protein;WD_REPEATS_REGION domain-containing protein): enables, IEA

Genes annotated directly: enables, IBA (4):
- obr-1 (Oxysterol-binding protein)
- obr-2 (Oxysterol binding protein;Oxysterol-binding protein)
- obr-4 (Oxysterol-binding protein)
- ZC328.3 (VASt domain-containing protein)

Further genes annotated to more specific terms (8):
chup-1, grd-2, mec-2, nap-1, ncr-1, ncr-2, obr-3, tag-340
